EVX2 (even-skipped homeobox 2)
Homo sapiens, ChEA3 tissue library, hematopoietic

Content: genes co-expressed with the factor in samples of this tissue

Co-expressed genes (300):
CTC-503J8.2, NMD3P1, SNRPCP16, WWC2, AC010153.3, ZNF879, HSPD1P16, RBM22P13, RP11-707M1.9, RP11-402P6.13, AC024937.4, PDLIM1P1, RPL9P31, RPS15AP6, AGA, AC024937.6, RP11-212D19.4, RP11-10F11.2, BRSK2, ZNF705D, ACE2, RP11-101E5.7, TSEN15, RP11-753C18.8, AK3P3,
AC093084.1, RP13-77O11.12, MTND4LP20, VN1R28P, ACTRT2, IGLJ5, KRTAP10-13P, OR8D2, LARP7P4, RP11-402P6.9, RP11-366M4.18, RP11-448K10.1, HOXD11, AP3B2, RPS28P1, KLK8, OR5BN2P, RP11-402P6.15, AP001425.14, RP11-710E1.1, RARB, EPHX4, RBMXP2, NDUFB9P1, CTD-2285G11.1,
POU5F1P7, F2RL1, TRPM6, LINC02914, CDADC1, VPS26AP1, RGS8, GREP1, TRAV36DV7, ITPRID1, RP11-41L14.1, RP11-665C16.8, CCDC140, ELOA3DP, DLGAP2, TMPRSS15, H2BW2, SCN10A, RP11-511B7.1, RP11-123J14.1, CEACAM16, RP11-718B12.1, ZNF736P2Y, RP11-268G12.2, MTCO2P6,
RP11-707E21.1, RP11-338O1.3, BCL9P1, OR52K2, RP11-408E5.4, ZNF285CP, OR10D1P, RP13-643D4.1, RP11-536P16.8, RP11-21I4.2, RP1-215K18.4, MEMO1P4, RP1-154J13.3, OR2V2, RP11-536P16.4, RP11-54P19.1, GCNT1P4, IGLVVI-25-1, OR4X1, SPRR4, NKX1-1, YR211F11.2, OR51A2, GAS2L1P1, SOWAHB,
OR51F5P, AC002069.6, NMNAT1P5, ELSPBP1, RAB5CP2, OR2H4P, GPR6, GAST, CH17-118O6.4, RP11-263F14.3, CTC-320C6.1, OR52J2P, PADI6, RP11-31H15.2, CCT8L2, RP11-402P6.3, RP11-402P6.4, TSPY13P, HAO2, RPL5P21, FOXN3P1, TAC1, SPMAP2, KLHL38, SNCB,
APCS, OSBPL9P4, UBE2MP1, CSAG4, COX6B1P6, DUXAP6, FAM187B, AC097463.1, NEUROD6, ASS1P7, PRAMEF8, RFPL4AP1, RP11-1379J22.7, OR2L3, SPATA31D1, MROH2B, RP11-340C20.3, OR2J2, RP11-598O8.1, OR2Y1, ZNF705A, CGB3, SRIP2, ELOA3BP, IL22RA1,
RP11-521C20.1, RP11-146E13.5, OR51F4P, ADAM24P, ASB2, RCC2P1, RP11-1H8.6, OPN4, AC004945.1, GPR15LG, AKR1B10P1, AC024082.3, OR6V1, HSD3BP5, CH17-164J11.1, NUDT16L1, ZNF402P, AOX1, OR7E155P, RP11-462H3.2, ASB9P1, CIBAR2, AC018641.7, ZNF733P, BARHL1,
RP11-432M8.14, SRD5A3P1, OR2L5, RP4-808O4.2, PPP1R26P4, RP1-153P14.3, RP11-959F10.4, GPR75-ASB3, RPL21P50, GGNBP2, ZNF859P, FGF20, RP5-1158E12.2, SFMBT1, VN1R68P, SNX18P1Y, CETN1, RP4-809F18.1, LA16C-60H5.7, OSBPL9P3, RBMXL3, ATOH1, OR11G2, RP11-444B24.2, ARHGAP23P1,
RGS16, NPM1P14, RP11-719N22.1, RCN1P1, UGT2B10, RP11-983G14.5, RP11-74D3.2, RP11-49I11.2, WIPF2, TCP10L2, RP11-497J7.1, TUBA3E, RP11-493G17.4, OR13C4, RP11-566K19.11, MTCO3P31, APLP1, POM121L4P, HS6ST1P1, RP11-141C7.3, PCDHGB5, NMNAT1P4, RP11-473E1.1, RP11-609L23.3, RP11-164O23.5,
RP11-413E6.2, KRTAP22-1, CICP9, RP11-345P4.11, KNCN, IGLV3-26, KRT8P11, RPL12P45, OTOL1, RP11-317M22.1, LL22NC03-48A11.14, RP11-453D16.1, OR7E99P, SERF1AP1, VDAC1P12, OR1M1, RBMXP4, AC068287.1, DGAT2L6, RP11-56P9.4, PRSS54, RP3-336K20__B.2, PPM1AP1, RP11-169D4.4, RNASEH1P2,
AC010468.3, MTATP6P30, RP11-163O19.16, SIGLEC20P, P2RX2, RP11-390F10.3, OR4C45, RP11-478H13.4, SLC25A2, PPP1R1AP2, SMPD4P2, OR51T1, RP11-15P13.1, TRAV32, ADAD1P2, TBC1D21, CTB-50L17.2, PDCL2P2, OR52B4, OR9K2, SPATA31E3P, VN1R79P, AC116050.1, XXYAC-YR12DB5.1, CTB-60B18.10,
RTL4, OR51A6P, MTAPP1, RP11-522B15.1, YIPF5, COX5BP8, RP5-837I24.1, TRIM53AP, OR4K15, CIMIP1, RP11-676B18.2, RP3-388M5.8, FEZF1, RP11-136C24.3, SLC13A2, CFHR4, AWAT1, ZSCAN12P1, OR51G2, OR9Q2, RP11-399D15.1, CCNG1P1, NWD1, TRPM5, RP11-17M15.4
